# Flt-3 Inhibitor II

Organism: Homo sapiens
Source: DSigDB
Evidence: ChEMBL activity

Targets (1):
- FLT3 (fms related receptor tyrosine kinase 3)
